VIIIB, left, paravermis
Homo sapiens, Harmonizome dataset Allen Brain Atlas Adult Human Brain Tissue Gene Expression Profiles

Set type: tissue
Association: gene-tissue associations by differential expression of gene across tissues
Measurement: gene expression by microarray

High expression (1641):
HILPDA, DEPP1, YIPF7, POLB, FKBP3, DUSP10, LGALS3, CDK8, LINC00312, PDLIM3, GPATCH1, GRK4, ILKAP, GKAP1, TAGLN, SHCBP1, TFB2M, TPM1, HPX, MDK, STK17A, PLEKHA8, RPAP2, C1QTNF3, SELENOK,
VEGFD, TFAP2A, ZC3H6, CARD16, STMND1, ARHGEF19, HOMER3, NT5C3A, LCAT, NEUROG2, URI1, SERTAD3, USP45, GDF15, PCGF6, STPG4, C5orf46, SMAD4, SLIRP-OT1, CCZ1, CLCNKA, EVA1C, TIMP4, IL6, CCNQP1,
VPS37A, PPP2R2D, HCG4, ZRANB2, LCLAT1, NUP35, LOC440180, RYK, SCLT1, MRPL53, CT45A3, MIER1, UPF3B, ZDHHC21, CDC42EP4, MAP2K6, ALDH1A1, TADA2A, TNF, DDIT4, STAC3, CBS, KANSL1-AS1, TPM2, DMC1,
COQ10B, TRABD2B, LRRN4CL, SMCP, ACSF2, RIPK3, SPATA9, SRFBP1, NMUR1, FAM133B, LOC100133315, CCDC107, B4GALT4, BLM, MPP4, LOC728485, ERC1, RUMY4, NAPRT, RXFP4, ZFP30, ARHGEF39, FNDC5, LINC00115, CDK2AP2,
NEMF, MTNR1A, ANGPT1, MYL4, CSPP1, B3GALNT2, DEK, COL8A2, LGR4, SRSF4, ADAMDEC1, GPN3, ADAM9, ITGBL1, MAML3, TNFRSF11B, CDC26, TAF7, CPLX4, NOAZFP, TTBK1, CDKL4, CARD17P, PTN, OTX2,
RSBN1L, IL15, PIK3R3, ZNF253, CCAR1, LOX, ZRANB1, SLC19A2, CTSK, ELK4, TIMP1, FABP7, XIRP1, H2BC5, TTK, RSPO1, THUMPD2, PCMTD1, ILF3-DT, ANP32AP1, PDE6D, COL8A1, SLC33A1, SEC14L1, LAMC1,
THPO, OSGEPL1, RNF183, VIT, CASP5, LOC729222, SOCS5, ARAP3, NPM1P39, IRF6, SLC1A3, SLC35F4, SKOR1, ARHGEF33, DNASE1L3, POLR3C, RNF138, L3HYPDH, CNN2, NAXD, SYCP2L, BCCIP, EZHIP, TXN2, ICMT,
CAPN14, YBX1, CNTLN, KCTD12, SLC6A7, TSNARE1, PMS2P10, LOC100132240, PNRC1, GCNT1, CCDC138, LRRC38, NARS2, H3C3, ARSG, RBM8A, RHOD, TNNC1, GLI2, TMEM192, SLC37A1, PLG, ABCA10, ANKRD37, H2BC10,
PRIM1, MMADHC, ZNF800, SYT14, PRCP, POLR2J4, AOC3, CD200R1, TRIM4, TNS3, AOX1, PTPN4, SIPA1L3, RPS4Y2, MED4, RSL1D1, NDRG4, TATDN1, KIT, PCK1, BTBD17, STK31, IL17RE, CTDSP1, POLR3GL,
ARRDC3, CWC22, CARMIL1, USP1, PRIMPOL, RFESD, ZRSR2, GLCE, CYP2C18, ZNF638, PKN2, AQR, RAD51AP2, MRRF, USP39, CTSF, FBXL22, MSX2P1, LGALS13, OR2C1, CASP3, H4C14, BHLHE22, USP3, H2BC15,
LINC00623, AASDH, H3-5, SUMO2, POFUT3, PPM1B, LGALS12, ZNF875, SPESP1, CHD1L, LACTBL1, WHAMM, SMPDL3A, CCDC82, PLP2, CFAP53, KIF20B, PPP4R3B, KNG1, CGRRF1, FARS2, FBXO5, MIIP, PPP1CC, KRT34,
TTTY10, AIP, ZCCHC10, CCZ1B, NAE1, RBM25, HLA-L, SLC4A11, THSD1, GIN1, ELP4, METRNL, NAA16, SCGN, MARCO, RPL10L, LOC100287430, MYCBP, DPH6, CD2AP, AGL, APPL1, H3C8, SMPDL3B, INTS8,
ANAPC10, CFAP299, ZNF700, PLN, KCTD14, CPVL, EFCC1, IL17RB, DRAM2, LINC00597, WHR1, CASP1, SRSF10, NTF3, C15orf61, PHTF1, ANKS1A, POLN, SPINK6, KDM8, ABCA7, NUDC, HAUS1, TENT5B, DRG1,
DGKE, XRN1, ZNF124, SEC24A, RDM1, ATF1, NR4A2, LOC100130100, LOC389765, YEATS4, ZNF670, ALDOC, AS3MT, P3H4, LINC01560, PABIR1, SOCS3, KDM1A, CCT4, COG6, GLIS1, ZC3H7A, SUCLG1, TPCN1, HFM1,
HAT1, FANCB, BSPRY, GTF2E2, OR10K1, LMBRD1, LOC440434, ZNF876P, SLAIN2, VPS54, GLI1, PTPN2, SSTR5, LOC100130093, VPS72, LSM6, ZFY, PDK1, MYEF2, CEP85L, PTPRR, ADAMTSL3, CDC73, PCDHGB3, SDHAF1,
MNAT1, CD40, PAIP2, WHAMMP3, OBI1, MSTN, PHKG1, ARSJ, TFAM, ZP1, MFF, KRT24, MACROH2A1, COL13A1, H2BC8, PDCD2, LGR6, SPATA20, EPB41L5, TXNDC11, NXT1, WASF3, SLC12A4, DRAP1, MARCHF11,
H2AC21, VPS26A, RNF34, RBM17, PCDHAC1, SPOP, DANCR, H3-3B, TFB1M, RPGR, VCAN, EEF1AKMT2, SCUBE2, CLMP, SCNM1, LIPG, POU2F1, TCP10L, IFT81, GOLT1A, EML5, ITGB3BP, ANAPC16, COL19A1, TSTD3P,
MRPS5, IMMP1L, AP4S1, USP32P2, CFAP298, UBE2G2, FTSJ1, KMT2E, HSF4, BCAT2, COX20, ASPH, PA2G4, TM4SF1, TULP3, RP9, BCL2A1, H2AC25, SLC25A42, ZNF143, PCDHA8, MED30, PPM1J, HERPUD2, NOD2,
TIMM44, RAB27A, SNRPC, LRRC37A16P, UBAC2, ATL2, MXI1, ACKR1, H4C8, PIP5KL1, PIGH, RRAD, LOC439933, OLFML1, PROCR, KIF2C, TMCO6, H4C3, ZNF738, CA8, TPRA1, PSIP1, CDIPT, MPG, MICAL2,
SMIM19, ARHGAP29, ABHD18, KHDC3L, MGC27382, CCDC28B, HMGN1, C1orf162, ZP2, SMIM20, ANP32E, SIGMAR1, LGALSL, IFNE, FIGNL2, SPTSSA, GRID2, H3C15, CDKL3, ABCD2, FAM13A, ZNF300P1, ZNF678, RSBN1, TIMM21,
YY1AP1, TGFB1I1, CEP76, SMCHD1, BCL6, FKBP14, RPL18AP3, IL11RA, SNIP1, RAB40A, KRTCAP3, WDR83, CCDC89, COQ10A, SMTN, SAV1, CFDP1, USP15, PCDHA5, MCTP1, VAPA, NT5DC2, TMEM129, GADD45B, CRY1,
GRIA4, RNF168, HNRNPA3P1, DUS1L, FBXO4, GDF10, ZNF248, PDE7A, PLK5, TIAL1, ULBP2, WFDC1, HNRNPA1L2, LINC01530, HDDC2, RNF115, RASSF1, C11orf58, GCHFR, RRAGD, EMSY, ARL5A, STX10, NFKBIA, ZNF121,
H3C13, AKR7A2P1, PRPF38A, SFTPA1, HNRNPA1P12, KANSL1L, CSNK1A1P1, RSRC1, PCDHA1, IGBP1, EBF1, POLE, SLC25A27, NR3C1, TCAM1P, ZFAND6, CCNL1, TCAIM, TLX3, PALB2, ZCCHC4, CYC1, RBMXL1, ERP44, SPON2,
LINC02078, RORA, EFEMP2, ARHGAP5, PRPF38B, ZNG1E, FCHO2, TSKS, EGFL8, MSRB3, ITPRIP, GPHRB, SND1, THAP2, CFB, LIF, EXOSC9, KRT19, LOC648771, KRT17, MARCKS, DONSON, SMC5, TGS1, RALY,
LOC100129104, CALD1, COIL, POLE3, PCDHGA9, IDI1, LOC100289230, PPIG, ZNF880, IRF2BP2, FGF14, ARHGAP5-AS1, KHDRBS1, DUSP12, POLD2, PCDHA11, HDX, PRDX3, MORC3, NOL12, METTL25, LOC157562, TTC17, PPP4C, SRPK1,
RAB33B, PCDHGA5, KHK, SPINT3, WAC, RPS12, H3Y1, H3P6, XRN2, TBC1D23, BTN2A2, RAB28, ZNF493, HLA-DPB2, FANCM, ATAD5, PCM1, SMYD3, ASGR1, CLEC4M, DCAF10, RTL1, CDK11A, GSTM5, SLC41A3,
CPAP, SELE, ZNF589, KMT5B, PARGP1, DIPK2A, APRG1, HSPB7, H2BC14, LOC649294, THAP11, IFITM10, HERC2P4, C16orf89, TMEM51, GMPS, H2AC8, TFAMP1, RNF146, H2BC26, H1-2, NFKBIE, PCNA, MCPH1, NHLRC2,
ZFP91, SSR2, ZNF564, LOC284837, GLMN, MTO1, OR1F1, FBXO17, DNLZ, LYST, GTF2H2B, ELK3, LOC124685, RGN, SPRY3, ZNF302, PNISR, SLC44A3, HPDL, H4C1, ZNF22, PQBP1, RACK1, HNRNPA3, GRM1,
HNRNPH3, SP5, HNRNPA2B1, ZNF200, GORASP1, KRT33B, SLC27A3, MSGN1, TAS2R5, FAM184A, RRP15, GUCA2B, H2BC18, GALK1, PHF21A, NUP42, ZNF273, CENPM, ZNF576, TDRD6, NANOGP1, UBA2, EMP3, NRF1, ESCO1,
COQ4, PKIB, WTIP, H2AC16, LOC100288798, SLF1, CLK3, DUSP4, CFLAR, CTBS, ZFC3H1, LOC643630, SERTAD1, SYNCRIP, LEAP2, ASCC1, TSPAN9, RASA2, GGNBP2, SYNE2, TOP6BL, TSEN2, PPM1H, ANP32A, METTL14,
C10orf62, ZUP1, ZC3H18, CSNK1A1, PHC3, C1orf74, RIT2, DNAJC3-DT, PIGU, SPACA6, LOC283861, WDR18, COQ3, DAB1, CRTAM, RPL11, LINC00473, MALAT1, TSC22D3, RAB34, CES2, SYNDIG1, GINS1, UBXN1, TMEM128,
ZBTB46, LOC100131943, MRPL45, EIF2B4, SNAPC2, JTB, CYB5R4, SUMO4, UBN2, CDC23, PTEN, RICTOR, C2CD5, LTBP3, LOC441728, REL, TRA2B, ZAR1L, PRXL2C, SVBP, AKAP1, FGF5, HNRNPA1P35, SOCS1, RBL1,
IDNK, TMEM138, MTERF2, GPBP1, NPM1, ICA1L, HELQ, VPS45, NUP160, KATNBL1, C22orf31, DCAF8L2, BFAR, MRPL43, CSGALNACT2, CRYZL1, RBKS, UTP18, AMY2A, RYR1, RPL21P44, CLEC4A, KIF15, ZNF770, RPP38,
FUNDC2, MAP3K6, RINT1, NREP, PURG, KRCC1, MCMBP, SLC16A9, RBM39, DTYMK, NOXO1, EPB41, H3C1, GSTA4, PBOV1, NT5C, HPCAL1, PAGR1, METTL3, ZNF627, MBTPS2, TRMT10B, RBM27, MTPAP, CREB1,
SMC3, PSG3, EIF2A, CHTOP, RPL10P1, SELENOS, RFLNA, PLEKHO1, RALGAPB, ALG10B, SNAI2, ZCWPW1, LAMB1, DENND4C, RIC3, PRKRA, EPS8L2, P2RX4, CAPN5, ARFGAP3, MGC70870, ATAD2B, ARIH1, NSFP1, NHEJ1,
MED23, RCHY1, PER2, NCOA3, MSRA, PRPSAP2, GPLD1, SEPHS1, CHD1, NUP54, SUPV3L1, SLC1A6, AUP1, ZNF644, HNRNPA1P60, RPS5, PIGS, CCDC12, YY2, SEPHS1P1, ELN, EEF1D, HCG27, HNRNPH1, GABPB1,
MAGEC1, ALKBH1, FZD10-AS1, REPS1, GMNN, MCU, FBXL4, LDAF1, CCDC125, TTC31, CPN2, TGM2, LURAP1L, UPP1, GPR84, HDHD5, HNRNPDL, MTHFS, CSNK2B, FH, ADAMTS16, CLPP, NR2F2-AS1, UBE2L6, MAGOHB,
RAD23B, NR2C1, MED13, SNRK, ZNF528, WTAP, MAP3K21, NEBL, ESPN, NIBAN3, ZNF566, DDX50, TINAGL1, PRSS22, UBAC1, ZNF394, EXOSC7, FHIP1A, PGM2, EIF3E, PM20D2, ESM1, ALAS1, SMNDC1, PDZK1,
ZBED5, HMGN2, CDK13, EXOG, AMY1B, IER3IP1, TMEM116, PSMD6, ANKRD6, MYNN, MFAP3, PGC, PARP16, CNNM4, ZNF300, AGAP11, BTF3P11, RNFT1, RMND1, LOXL2, PTPN18, ATP5F1B, SENP7, RABGAP1L, WDR20,
TRMT9B, SHPRH, NISCH, SPATA7, SYNGR4, RPL18, CHD9, ZNF251, HKDC1, GPR137C, SINHCAF, TMEM68, ZNF841, ANKRD39, ECI1, CAPN10, H4C5, TMEM106C, ZIC2, HSD17B13, LIN7C, SRRM1, SLC35B3, ZNF385D, HAUS3,
RSL24D1, TIFA, PISD, SQSTM1, NAB1, LOC643441, AMH, KPTN, PRC1, ZNF519, NOSIP, ANKRA2, ZNF274, SLC25A43, RPS3A, ZNF501, RPS6KA5, TEAD4, ATP4A, GALNT13, PPP1R17, ZNF525, FAM185A, ZNF57, CCNB1IP1,
TRIM67, CACNB4, GCOM1, TARDBP, DGAT1, DUSP5, USP9Y, TAF2, MIR124-1HG, H2BC11, ZKSCAN7, LUM, RFLNB, PCDHGC4, PPP1R35, DENND5B, LOC100288893, SNX25, RPL10, DNAJC12, GOSR1, KIN, NOL11, SETD2, EHMT1,
PIP5K1B, SGCA, KCNK17, CTNNBL1, MAPK14, ASB8, RHOXF1, LOC729317, SLC4A4, POLR3F, ZNF304, AKAIN1, KCNK1, PRKAB2, MON2, CLK4, TTLL1, CSNK1G1, ZNF207, FRMD6, SEC22B, METAP2, HEXIM2, LHFPL6, CNOT6,
LOC646127, NR1D2, MBIP, SETD6, SPSB3, DCLRE1B, EPM2AIP1, CCDC148, ZNF680, SNRPB, ABHD14A, RAPGEF6, SNRNP48, MPHOSPH9, HES7, MRGPRF, JUN, CATSPERQ, LINC01003, PHIP, LCOR, DNAAF2, ANKRD36B, UAP1, JMJD1C,
RPL13AP20, ARID2, ZNF484, RABGGTB, LOC100131294, ZFX, POLR1H, KCTD8, ZNF418, FUT9, PIAS4, TMPO, VPS13B, PWWP2A, RBFOX2, TLE5, NES, ADRM1, ZNF559, P4HA3, SKA2, CKS2, NSD3, BEND3P3, RPL7,
MSANTD2, LOC100131471, SHLD1, HNRNPA0, THAP7-AS1, ZNF578, HELB, CXCL8, SNORA70, CSDC2, TRANK1, ETV1, APAF1, MIR4453HG, RIMS2, NTM, C14orf132, ABCA5, FAH, SPTBN5, RBM4B, STAG2, CCDC144A, EIF4A3, TPRKB,
PLA2R1, COL27A1, NBPF15, LOC114224, LOC730268, OXA1L, CYP39A1, ZIC3, H1-4, INTS6, SNRPA1, ARID4B, ZC3H11A, MGA, RPS3, SYF2, RNF111, BTBD7, IP6K2, MARS2, ELF2, CAMK4, USP44, ITGB1BP2, WDSUB1,
CELF5, HP1BP3, CRB1, LINC00526, CTBP2, CTAGE1, NELFCD, GARNL3, LRCH3, LRIF1, BAZ2B, ATP23, NRIP3, PCDHGB7, PGCKA1, PINX1, CPT1B, PDCD6, TRIM7, RAB43, MSR1, SNHG17, TRAPPC8, ATOSA, ZNF514,
RBM23, ZNF823, CDKN1B, RGL2, FBXO22, ZCCHC8, MCM3AP-AS1, LOC100289026, TFAP2E, UHRF2, TSLIG3B, ZBTB41, TVP23C, SPRY2, CTCF, ALS2, SLC10A5, RAF1, TRMT11, RPL3P2, LUC7L2, INPP5B, TRIM74, AAAS, EEF1G,
LPL, TUBD1, ARFGEF3, RFC4, WDR11, EIF3LP3, SFPQ, ZNF577, FBXL5, SDF2, CIART, FUS, TBP, H2BC9, NKAPD1, CTNNB1, MTHFD1L, CADPS2, NEUROD1, JARID2, HELLS, HNRNPD, MORF4, SLC25A17, PPP4R1,
LYPLA1, ZNF83, GPR171, SEPTIN7P9, GID8, LINGO3, ZNF583, CASQ2, PAFAH1B3, KRTAP10-7, TTC33, ARAF, TDG, KCNJ3, ARMC8, MIRLET7BHG, RAB3IP, SFXN3, HNRNPK, CDH22, ARVCF, PRMT1, ST20, ZNF630, LSM1,
ZNF433, ZNF137P, GGA2, RPL5, FAM135A, COG4, LOC493754, CGGBP1, PCDHB15, MITD1, GFPT2, BMP1, METTL4, ZNF28, ZNF420, PTCH1, PCDHGB8P, DNAJB5, RADIL, L1TD1, DHRS13, DFFB, PAN3, PIK3C3, ST7-AS1,
RPL13AP5, ZNF507, ATP5MG, CXCR5, GOLGA4, FZD7, RNASEH2A, ANKAR, MGAT4B, TRAPPC11, H3C11, ST20-AS1, ADAM11, KRABD1, GTF2A1, KLRA1P, KRT31, SNHG10, OR13J1, ZNF292, ZNF562, GNB5, PRRC2C, C20orf203, LUC7L3,
OXSR1, FAM193A, USP28, CAPN8, LOC100286946, MTIF3, CLIP1, LOC90834, TELO2, H4C2, C9orf72, CPSF6, ZMYM1, RCAN3, ITGB2, PATJ, INSR, TTI2, ZIC4, DHX9, ABTB1, BAGE, ZNF496, CNNM3, BRD10,
CHST2, RPS6KB2, INTS6L, TRIM9, LINC01205, INTS4P2, GTF3C5, RBM5, ALX3, CLK1, CNOT6L, METTL25B, TRIM32, RNF152, ISG20L2, FAM220A, RRN3P1, TENT4B, CLHC1, CTDSPL2, CHKB, TRIM50, FSTL5, TMEM161B, TBC1D3F,
STK17B, RPL13AP6, TSPAN4, KIAA1143, HLA-A, PRR35, PCP2, ADAM22, ECM2, PCDHGC3, MICB, KAT8, UTP14C, WSCD1, IK, NFIA, ZSCAN26, DCAF13P3, ARF6, BRWD3, NAALADL1, PSMA1, EPC1, FAM241B, CNPY1,
LRR1, PPP6R3, SEC13, CDC34, OIP5-AS1, ZFAND2B, CTBP2P5, BDP1, ABHD16A, SRSF11, YAE1, MUS81, CUZD1, H1-10, SRGAP2C, ZNF282, RPS11, LOC100132705, MRPS31, PCDHGB2, LMBR1L, RBM7, IFFO2, MATCAP2, GNPDA2,
NPAT, MIOS, MAB21L1, PCF11, PAXIP1-DT, XPA, SYCP3, ZNF331, PREB, ARHGEF10L, USP47, NXPH3, LSM2, GLRX, ZNF283, KLHL5, ZNF830, ALKBH4, ZNF382, PLEKHH2, RPL21, SAMD10, ZBED8L, PIAS1, COX10,
FGL2, TMEM178A, APMAP, XRCC1, PLA2G2C, ABT1, SLC75A1, ORC5, DDX55, KLHL17, U2AF1, METTL23, SYCP2, PCOLCE, PCK2, CNEP1R1, NFRKB, FAM153A, KRT39, CRK, RSF1, ERCC8, SH3GL2, FBXW10B, OSBPL2,
CBR3, CREBZF, RWDD4, ZNF491, SASS6, CMTM7, GCK, NAA35, SERBP1, SLC38A9, CIP2A, ZNF384, KLK8, TBC1D2B, PYCARD, COLEC11, REV1, AGBL3, STAG1, ULK3, GALNT7, IMPDH1, MED6, TERF1, MIA,
ZNF567, DEPDC1, NXF1, CLEC16A, BANK1, SNHG12, KAT5, ACSBG2, PDE9A, CDPF1, ZNF34, PHB2, ZNF518A, PRSS27, CA9, TMEM9B, GADD45G, NBPF11, GABRB2, RBM26, BTG1, CEP112, EXOSC8, C1orf35, SLMAP,
IFRD1, DTX2P1-UPK3BP1-PMS2P11, NDP, KCNJ11, MINDY2, RPL22, RNF8, AKAP7, ADPRM, ZNF544, EPC2, ZNG1A, CAVIN3, YTHDC2, NUP98, PCDHGB4, ORAI3, TUBE1, RBM41, SLC25A4, MUTYH, RPL12, UQCRC2, TRMT61B, CERKL,
HMGN2P46, LOC729409, RAB26, NKAIN1, ETV2, MCEE, CHRNB3, CHRNA3, USH1G, TRMT2A, OBSL1, EED, R3HCC1L, ZFP14, RALGAPA2, SP4, PRH1, FUT2, CARD19, ZNF595, TARBP1, GABPB1-IT1, EMC9, FBXL6, CTBP2P4,
SNHG7, ZNF600, RFXAP, SUGT1P3, LOC440461, PRUNE1, RALGAPA1, SLC9A3-OT1, LINC00029, SYNE1, CCNG2, ELL3, ZSWIM1, ZNF534, HNRNPA1P33, NBEAL1, PAPPA2, SPMIP10, WSCD2, SCAF8, ZNF32, DDX56, LRRC37A17P, UCKL1, ANKRD12,
PRMT9, RECQL4, FBL, YTHDC1, SMG1P1, OR6N1, ZNF669, NAB2, MPP3, KRIT1, RNF148, USP34, OR2T1, FAM106A, DDX39B, ZNF232, RSRC2, EMD, COG7, FLNA, NCK1, RPA1, LPCAT3, PLCL2, CYP26B1,
NAIP, OR4F21, LRRC75B, WDR89, NFIB, NYNRIN, RGPD1, NUDT16L1, NRG4, HIRA, MED13L, ELOF1, NUDCD1, PCGF3, SSPN, TRIM68
